# GOBP_POSITIVE_REGULATION_OF_CELL_CYCLE_CHECKPOINT

Organism: Mus musculus
Source: MSigDB 2026.2.Mm, GO biological process

positive regulation of cell cycle checkpoint

Members (15):
- Aurkb (aurora kinase B)
- Birc5 (baculoviral IAP repeat-containing 5)
- Ccar2 (cell cycle activator and apoptosis regulator 2)
- Cdca8 (cell division cycle associated 8)
- Dync1li1 (dynein cytoplasmic 1 light intermediate chain 1)
- Gen1 (GEN1, Holliday junction 5' flap endonuclease)
- Incenp (inner centromere protein)
- Mad1l1 (MAD1 mitotic arrest deficient 1-like 1)
- Mad2l1 (MAD2 mitotic arrest deficient-like 1)
- Map3k20 (mitogen-activated protein kinase kinase kinase 20)
- Ndc80 (NDC80 kinetochore complex component)
- Prox1 (prospero homeobox 1)
- Tpr (translocated promoter region, nuclear basket protein)
- Tti1 (TELO2 interacting protein 1)
- Xrcc3 (X-ray repair complementing 3)

Exact source: GO:1901978
